Organism: Homo sapiens
Source: Harmonizome dataset Reactome Pathways 2024
Set type: pathway
Association: protein-pathway associations from curated pathways
Measurement: association by literature curation

Genes (21):
PPP1R12B, MYH11, FLNA, MYH9, RAC1, LIMK1, PPP1CB, MYL12B, PAK3, PAK1, MYH10, CDC42, PAK2, MYH14, MYL9, CTTN, MYLK, MYL6, PPP1R12A, NF2, CALM1

Gene set: RHO GTPases activate PAKs
Link: https://reactome.org/PathwayBrowser/#/R-HSA-5627123
